PL45 PANCREAS
Homo sapiens, Enrichr library Cancer Cell Line Encyclopedia

Set type: genes highly expressed in a cancer cell line relative to other lines
Resource: https://portals.broadinstitute.org/ccle/home

Genes (26):
- CST6 (cystatin E/M)
- SAV1 (salvador family WW domain containing protein 1)
- CCDC152 (coiled-coil domain containing 152)
- OASL (2'-5'-oligoadenylate synthetase like)
- IFIT2 (interferon induced protein with tetratricopeptide repeats 2)
- KRTAP3-1 (keratin associated protein 3-1)
- C19orf18 (chromosome 19 open reading frame 18)
- TNFSF15 (TNF superfamily member 15)
- RFPL2 (ret finger protein like 2)
- SPOP (speckle type BTB/POZ protein)
- TMUB2 (transmembrane and ubiquitin like domain containing 2)
- PSORS1C2 (psoriasis susceptibility 1 candidate 2)
- EPHX3 (epoxide hydrolase 3)
- RSAD2 (radical S-adenosyl methionine domain containing 2)
- SCGB1C1 (secretoglobin family 1C member 1)
- KRTAP3-2 (keratin associated protein 3-2)
- LRRC61 (leucine rich repeat containing 61)
- ALOX12B (arachidonate 12-lipoxygenase, 12R type)
- DHDH (dihydrodiol dehydrogenase)
- NPBWR2 (neuropeptides B and W receptor 2)
- HS3ST1 (heparan sulfate-glucosamine 3-sulfotransferase 1)
- SFTA2 (surfactant associated 2)
- AGFG2 (ArfGAP with FG repeats 2)
- CYSRT1 (cysteine rich tail 1)
- IFNB1 (interferon beta 1)
- LOC100507058
